Organism: Caenorhabditis elegans
Source: Alliance of Genome Resources disease annotations
Evidence codes: IEA electronic annotation

Associated genes (1):
- gex-2 (Cytoplasmic FMR1-interacting protein homolog): implicated via orthology, IEA based on Cyfip (Dme)

Disease: chromosome 15q11.2 deletion syndrome
A chromosomal deletion syndrome that is characterized by intellectual disability, dysmorphic facies, psychiatric illness and autism spectrum disorder, has material basis in autosomal dominant inheritance of partial deletion of the long arm of chromosome 15.
Identifier: DOID:0060393
Synonyms: 15q11.2 microdeletion; 15q11.2 microdeletion syndrome; chromosome 15q11-q13 duplication syndrome; duplication 15q11-q13 syndrome
Parent terms: is a autosomal dominant disease; is a chromosomal deletion syndrome; is a intellectual disability
